establishment of meiotic spindle localization
Rattus norvegicus, Gene Ontology annotations

The cell cycle process in which the directed movement of the meiotic spindle to a specific location in the cell occurs.

Identifier: GO:0051295
Synonyms: establishment of meiotic spindle localisation; meiotic spindle positioning; spindle positioning involved in meiotic cell cycle
Parent terms: is a establishment of spindle localization; is a meiotic cell cycle process
Child terms with annotated genes: establishment of meiotic spindle orientation (4)
Aspect: biological process
Evidence codes: IBA biological aspect of ancestor; IEA electronic annotation; ISO sequence orthology

Genes annotated directly (4):
- Fmn2 (formin 2): involved in, IEA; ISO
- Myh9 (myosin, heavy chain 9): acts upstream of or within, ISO
- Spire1 (spire-type actin nucleation factor 1): involved in, IBA; IEA; ISO
- Spire2 (spire-type actin nucleation factor 2): involved in, IBA; IEA; ISO

Further genes annotated to more specific terms (4):
Mos, Ska1, Ska2, Ska3
